# RPS3

Organism: Homo sapiens
Source: miEAA, miRTarBase mature

microRNAs (27):
hsa-miR-30e-3p, hsa-miR-4477a, hsa-miR-106b-3p, hsa-miR-511-5p, hsa-miR-592, hsa-miR-30c-5p, hsa-miR-590-3p, hsa-miR-548m, hsa-miR-15b-5p, hsa-miR-615-3p, hsa-miR-331-3p, hsa-miR-6856-5p, hsa-miR-182-5p, hsa-miR-324-3p, hsa-miR-6844, hsa-miR-4282, hsa-let-7g-3p, hsa-miR-1303, hsa-miR-196b-3p, hsa-miR-6758-5p, hsa-miR-6830-3p, hsa-miR-16-5p, hsa-let-7a-2-3p, hsa-miR-4711-3p, hsa-let-7c-3p,
hsa-miR-193b-3p, hsa-miR-493-5p
